Majeed syndrome
Homo sapiens, DisGeNET, all sources

UMLS: C1864997
Class: Disease or Syndrome

Score 0.3 or more (2):
LPIN2, FBLIM1

Score below 0.1, mostly text-mined (13):
IL1B, PSTPIP2, CAPS, IL1A, IL1RN, P2RX7, PTPN11, SH3BP2, TNF, ADA2, NOD2, NLRP3, LACC1
